Organism: Homo sapiens
Source: DIANA-TarBase v9

Targets supported by HITS-CLIP (124):
PRKDC PCDHGC4 SPAG1 ZNF787 PCDHGC5 MFAP1 EXOC5 TDRD1 GNPTAB DDX19A PCDHGA8 CDK2AP1 PCDHGB4 ACAP3 GRK2 TIMM8B PHC2 SHH YIPF5 ITGA5 USP19 CCDC125 MARVELD2 NFAT5 HNRNPR
MYOM1 PIP5K1A CYP1B1 CSE1L RPS6KB1 RPL10A PCDHGB6 KBTBD11-OT1 PROM2 AEBP2 KIF21A SP1 RAB11B ARPC4-TTLL3 GIGYF2 PCDHGB5 SELENOW RPL18A ENSG00000286268 PLXNA2 ENSG00000260537 PCDHGB1 SFMBT1 FHL1 HADHA
NCOR2 MAP3K9 NCAPG2 EXOSC10 PCDHGB2 RANGAP1 VIM CEP192 SLC6A9 COL1A1 PRDM10 SETD6 PCDHGB7 THOC5 SMG1 MTFMT RNF220 CD44 FLNA ENSG00000285505 PCDHGA11 VIRMA PCDHGA9 GNAS GAS6
FOXP4 ZNF468 PCDHGA3 RABAC1 APPBP2 PCDHGA2 MCM5 PCDHGA5 YWHAG DICER1 HMGB1P1 TTLL5 VEZF1 ACTN2 PCDHGA12 TSR1 PCDHGA1 NME2 NUP153 SPAG9 C5orf15 THAP12 BIRC6 TTN SH2D2A
PCDHGA10 PCDHGA4 PCNX3 COL6A1 KBTBD2 FAM91A1 XPO7 SSR3 PCDHGB3 PCDHGC3 PCDHGA7 TNFAIP1 NAPEPLD PAN2 PLEKHH3 KANSL1 BMP6 GMPPB INPP5A NME1-NME2 TEX2 PCDHGA6 ARPC4 SPTAN1

Targets supported by HITS-CLIP, PAR-CLIP (25):
- AGO2 (argonaute RISC catalytic component 2)
- ARHGEF10 (Rho guanine nucleotide exchange factor 10)
- ARID1A (AT-rich interaction domain 1A)
- ASXL2 (ASXL transcriptional regulator 2)
- ATG2B (autophagy related 2B)
- BSDC1 (BSD domain containing 1)
- BZW1 (basic leucine zipper and W2 domains 1)
- CENPI (centromere protein I)
- DCBLD1 (discoidin, CUB and LCCL domain containing 1)
- EHMT2 (euchromatic histone lysine methyltransferase 2)
- EIF3A (eukaryotic translation initiation factor 3 subunit A)
- FRS2 (fibroblast growth factor receptor substrate 2)
- HECTD1 (HECT domain E3 ubiquitin protein ligase 1)
- KDM6B (lysine demethylase 6B)
- KMT2A (lysine methyltransferase 2A)
- KPNA1 (karyopherin subunit alpha 1)
- LLGL1 (LLGL scribble cell polarity complex component 1)
- MYH10 (myosin heavy chain 10)
- NCK2 (NCK adaptor protein 2)
- NDST1 (N-deacetylase and N-sulfotransferase 1)
- PABPC1 (poly(A) binding protein cytoplasmic 1)
- PUM2 (pumilio RNA binding family member 2)
- SARS1 (seryl-tRNA synthetase 1)
- ULK1 (unc-51 like autophagy activating kinase 1)
- USP9X (ubiquitin specific peptidase 9 X-linked)

Targets supported by PAR-CLIP (887):
ABCA2 ABCA3 ABCA5 ABCC1 ABCF1 ABHD18 ABITRAM ABL1 ABTB3 ACADVL ACLY ACTN1 ACTN4 ADAMTS14 ADAR ADGRL1 ADISSP ADK ADO ADRM1 AFF1 AGPAT5 AHDC1 AHNAK AIFM1
AJM1 AKAP12 AKAP8 AKT1 ALG12 ALKBH5 AMBRA1 ANKHD1-EIF4EBP3 ANKRD11 ANKRD40 ANXA5 AP1B1 AP2A1 APC2 APEX2 ARHGAP35 ARHGDIA ARHGEF17 ARHGEF18 ARHGEF2 ARL2BP ASB11 ASF1B ASH1L ATF6B
ATG2A ATMIN ATOSB ATP13A2 ATP6V1B2 ATXN1L ATXN7-1 AVL9 AXIN1 B3GNT3 B4GALT1 B4GALT5 BAHCC1 BAK1 BANP BAZ2A BBS4 BCAR3 BCCIP BCL2 BCLAF1 BICD2 BLTP1 BOD1L1 BOP1
BPNT2 BRAP BRD4 BRD7 BRI3 BRPF1 BRWD3 C1orf174 C1orf198 C2CD2 C2orf81 C8orf33 CAB39 CABIN1 CACNA2D2 CALM2 CALM3 CAMSAP2 CAMSAP3 CANT1 CANX CAPN15 CAPRIN1 CASP8 CBX6
CCAR2 CCDC126 CCDC14 CCDC93 CCNB1IP1 CCND1 CCNT1 CCT3 CCT4 CCT6A CD74 CDC123 CDC25B CDC27 CDC42BPB CDC42EP1 CDK12 CDK2AP2 CDKN1A CDS2 CDT1 CENPB CENPF CEP63 CEP89
CHD2 CHD3 CHD7 CHERP CHMP1A CHMP4B CHST3 CHST6 CIZ1 CLASP2 CLCN2 CLDND1 CLINT1 CLIP2 CLPTM1 CLUH CMIP CNNM4 CNOT9 COLGALT1 COMMD10 COPG1 COPZ1 COQ8A COX6B1
COX7A2 CPD CRAMP1 CRCP CREBBP CREBRF CRLF1 CRNKL1 CRTAP CRTC2 CSNK1E CSRNP2 CSTF1 CTNND1 CTTNBP2NL CYB5R3 CYP2R1 CYTH2 DAB2IP DAG1 DAZAP2 DCHS1 DCUN1D3 DDOST DDR1
DDX21 DDX24 DDX6 DDX60 DENND11 DESI2 DEXI DGCR2 DHX15 DHX37 DIAPH1 DIDO1 DIPK2A DNAJA2 DNAL1 DNM1L DNM2 DOCK6 DOCK7 DOT1L DPAGT1 DPP9 DPYSL5 DR1 DRAXIN
DSP DST DTL DUSP4 DUSP8 DYNC1H1 E2F3 ECE1 EDC4 EEF2 EFHD2 EFNA4 EFNB2 EGR1 EHBP1L1 EHD1 EIF1AX EIF2S3 EIF3B EIF3M EIF4A1 EIF4G1 EIF4G2 ELFN2 ELK3
EMC7 EMD EMG1 EML1 EMSY ENSA ENSG00000250644 EP300 EPC2 EPHB3 EPPK1 EPS8L2 EPSTI1 ERF ERGIC1 ERGIC3 ESPL1 EXOSC9 F2RL1 FAAP20 FAM171A1 FAM76B FASN FAT1 FAU
FBXL16 FBXL18 FBXL19 FBXL3 FBXO28 FBXO31 FBXO41 FBXW2 FECH FEM1B FGD4 FGF19 FHOD1 FIZ1 FKBP11 FKBP4 FLNB FLNC FNBP4 FOXC1 FOXF1 FOXJ2 FOXK1 FRYL FSBP
FUBP3 FXR1 FZD5 FZR1 GALNTL6 GANAB GARRE1 GATAD2A GBF1 GDAP1 GDE1 GFUS GID8 GIGYF1 GLB1 GLCCI1 GLG1 GMIP GNA11 GNG12 GOLM1 GOT2 GPAA1 GPAM GPAT4
GPATCH8 GPC2 GPI GPKOW GPR155 GPR63 GPRC5A GPRIN1 GRINA GRSF1 GSK3B GSPT1 GTF2A1 GTF2F1 GTF2IRD1 GTF3C1 GTF3C5 H1-2 H1-4 H2AC13 H2BC8 HAPSTR1 HCFC1 HDAC7 HDGF
HERPUD2 HIPK2 HK1 HM13 HMGA1 HNRNPA2B1 HNRNPUL2 HPS5 HSP90AB1 HSPA9 HSPG2 HTATIP2 HUWE1 HYCC2 ID1 IER2 IER3 IER5 IGSF9B IL17RA IL2RB IL6R ILF3 ILRUN IMPDH2
INAFM1 INF2 INIP INPP5E INTS1 INTS11 IPO7 IRF1 IRF2BP2 IRF4 IRS1 IRS2 ISYNA1 ITGA3 ITPR3 ITPRID2 JADE2 JARID2 JMJD1C JMJD6 JUP KAT6A KAT7 KCMF1 KCTD1
KDM1A KDM2B KHSRP KIF1C KIF3B KIFC1 KLF13 KLF16 KLF4 KLF9 KPNA6 KRI1 L1CAM LAMA3 LAMC1 LCMT2 LDLR LEMD3 LEO1 LETM1 LGALS1 LIMA1 LINGO1 LIPH LMNA
LMTK2 LOC112694756 LPAR1 LRP10 LRP3 LRRC57 LRRC8E LSM11 LUC7L LUC7L3 LUZP1 LY75 LYSMD3 M1AP MAD2L1BP MAP1B MAP4 MAPK6 MAPKAPK2 MAPKBP1 MAPRE1 MAZ MBNL2 MCL1 MCM2
MCM6 MCUR1 MDM2 MECP2 MED13L MED14 MED23 MEF2D MEGF8 MGAT4B MICAL2 MID1 MINK1 MKI67 MKLN1 MKNK2 MKRN1 MLEC MLLT1 MLLT6 MLXIP MOB1A MON1A MON1B MOV10
MR1 MRPS18B MSI2 MSL1 MST1R MSX1 MT-CO3 MT-ND5 MTHFR MTRR MTSS2 MYBL2 MYH14 MYH9 MYO18A MYO9B MYOF NAA35 NACC1 NALF2 NAPA NAV1 NBEAL1 NCAPD2 NCAPG
NCOA2 NCOA3 NCOA4 NCOR1 NDUFA9 NECTIN1 NECTIN3 NELFA NEURL4 NF2 NFE2L1 NFIC NFIX NISCH NLGN2 NMT1 NOC2L NOL6 NOP14 NOSIP NOTCH1 NPC1 NQO1 NR1D1 NR2F6
NR4A1 NSD2 NSUN3 NT5C3B NT5DC2 NUCKS1 NUCLEOLIN NUDT5 NUFIP2 NUP210 NUP43 NUP62 NUP98 OAS3 ONECUT3 OPA3 ORMDL1 OTUB1 OTUD7B OTX1 P2RY10 P2RY2 P4HB PA2G4 PAK4
PALLD PALM2AKAP2 PAPOLA PARD6G PCBP2 PCBP4 PCDH1 PCNA PDCL PDGFB PDLIM7 PDZD8 PELO PELP1 PERP PEX6 PFAS PFKFB3 PFKL PFKP PGM3 PHACTR4 PHB2 PHF13 PHF3
PHGDH PHKA1 PHLDA2 PHLDB2 PHYH PIDD1 PIEZO1 PIK3R4 PIP4K2C PITX1 PJA1 PLCD3 PLEC PLEKHG5 PLK1 PLOD1 PLPBP PLRG1 PLXND1 PMPCB PNO1 PNPLA2 POLE POLR1C POLRMT
POU2F1 POU2F2 PPARD PPCS PPIB PPM1D PPME1 PPP1CA PPP1R13B PPP1R14B PPP1R9B PPP2R5D PPP5C PRC1 PRKCD PRKCSH PRMT5 PRP4K PRPF8 PRR12 PRR22 PRRC2C PSMA5 PSMB7 PSMD2
PSMD3 PSPC1 PTPRF PTPRS PUM1 PURB PUS1 QSER1 QTRT2 R3HCC1 RAB11FIP4 RAB14 RAB3GAP2 RAB5IF RAB7A RAB8A RABGAP1 RAC3 RACGAP1 RAD21 RAD51C RAF1 RAI1 RARS2 RBCK1
RBFOX2 RBM15 RBM42 RCC1 REEP3 RERE REXO1 RGP1 RGS10 RGS2 RIOX1 RIPOR1 RMP64 RNF135 RNF4 RORA RPL18 RPL4 RPS11 RPS20 RPS6 RPS9 RREB1 RRP1B RTL5
RTN4 RUNX3 RUSC2 RUVBL2 S100A14 SACK1D SACK1H SACS SAFB SBNO1 SBNO2 SCAMP2 SCARB1 SCD SCYL1 SDF2L1 SEC14L1 SEC16A SEC24C SELENOK SELENOO SEMA3F SEMA4C SENP1 SENP3
SENP6 SEPTIN8 SERTAD2 SETD1A SETX SF1 SF3A3 SF3B2 SFSWAP SFXN3 SH3RF1 SHC1 SHOC2 SHROOM1 SIAH1 SIN3B SIPA1 SKIC8 SLC16A3 SLC1A5 SLC20A1 SLC25A3 SLC25A33 SLC25A5 SLC29A2
SLC2A1 SLC35E1 SLC38A2 SLC39A14 SLC43A3 SLC4A1AP SLC4A2 SLX4 SMS SMTN SNRNP200 SNRNP70 SNX25 SOCS7 SOWAHB SOWAHC SPATA13 SPCS3 SPECC1L SPEG SPEN SPHK1 SPINDOC SPTBN1 SPTLC1
SQOR SRCAP SRPRA SRPRB SRSF10 SRSF2 SRSF6 SSR4 ST14 STAMBP STARD9 STAT3 STAT6 STK11 STK35 STK38L STK4 STMN1 STT3B STXBP2 SUCO SUPT5H SUPT6H SYF2 SYMPK
TAF1 TAF5L TAF9 TAOK2 TASOR2 TBC1D30 TBC1D4 TBC1D9B TCERG1 TCF3 TCF4 TCF7 TCF7L2 TCIRG1 TCP1 TEAD3 TEDC1 TENT4A TET2 TFDP1 TGOLN2 THRAP3 TIAM1 TIAM2 TM9SF3
TMBIM6 TMC6 TMCC1 TMCO1 TMEM102 TMEM106A TMEM115 TMEM127 TMEM184B TMEM222 TMEM25 TMEM259 TMEM39B TMEM60 TMEM64 TNNT1 TNPO2 TNRC18 TNRC6C TNS3 TOGARAM1 TOMM20 TOP1MT TOP2A TOR4A
TOX2 TP53BP2 TPD52 TRIM11 TRIM27 TRIM44 TRIP10 TSC22D1 TSN TTC7A TTLL12 TTYH3 TUBB TUT1 TUT4 TWNK TXNRD1 TYSND1 U2AF2 UBE4A UBQLN4 UCK2 UFD1 UNC119 UNC45A
UPF1 USF3 USP1 USP22 USP36 USP42 USP46 USP7 VARS1 VAT1 VCPIP1 VIPAS39 VPS26B WARS1 WBP2 WDR25 WDR26 WDR33 WDR36 WDR59 WDR74 WDR76 WNK1 WRAP53 WWP2
XAB2 XPO5 XPO6 YIF1B YIPF3 YLPM1 YOD1 YWHAQ YY1 ZBED6 ZBTB10 ZBTB20 ZBTB33 ZBTB34 ZBTB38 ZBTB7B ZC3H18 ZC3H4 ZC3H7B ZC3HC1 ZCCHC14 ZDHHC18 ZDHHC20 ZFHX3 ZFHX4
ZFP36L1 ZMYM4 ZNF219 ZNF282 ZNF318 ZNF460 ZNF469 ZNF503 ZNF558 ZNF646 ZNF714 ZNF805

microRNA: hsa-miR-7706
